Relations of Homo sapiens HNF1A in curated interaction databases, through Pathway Commons

HNF1A interacts with A1CF (BIND) [PMID 14988562]; AADAC (BIND) [PMID 14988562]; ABCC2 (BIND) [PMID 14988562]; ABCC9 (BIND) [PMID 14988562]; ACTB (BioGRID) [PMID 18160415]; ADCY10 (BIND) [PMID 14988562]; ADH1A (BIND) [PMID 14988562]; ADH1B (BIND) [PMID 14988562]; ADH4 (BIND) [PMID 14988562]; ADH6 (BIND) [PMID 14988562]; AFTPH (BIND) [PMID 14988562]; AGT (BIND) [PMID 14988562]; AHSG (BIND) [PMID 14988562]; AIMP1 (BIND) [PMID 14988562]; AK2 (BIND) [PMID 14988562]; AKR1C2 (BIND) [PMID 14988562]; AKR1C3 (BIND) [PMID 14988562]; AKR1C4 (BIND) [PMID 14988562]; ALB (BIND/HPRD) [PMID 2460858, 14988562]; ALDH3A2 (BIND) [PMID 14988562]; ALKBH6 (BIND) [PMID 14988562]; ALS2 (BIND) [PMID 14988562]; AMBP (BIND) [PMID 14988562]; ANGPTL3 (BIND) [PMID 14988562]; ANPEP (BIND) [PMID 14988562].
HNF1A interacts with ANXA2 (BioGRID) [PMID 18160415]; AP3M1 (BIND) [PMID 14988562]; APBB1IP (BIND) [PMID 14988562]; APBB3 (BIND) [PMID 14988562]; APCS (BIND) [PMID 14988562]; APOA2 (BIND) [PMID 14988562]; APOH (BIND) [PMID 14988562]; APOM (BIND) [PMID 14988562]; AQP3 (BIND) [PMID 14988562]; AQP9 (BIND) [PMID 14988562]; ARHGAP11A (BIND) [PMID 14988562]; ARID3A (IntAct/BioGRID) [PMID 35140242]; ARL17A (BIND) [PMID 14988562]; ARL17B (BIND) [PMID 14988562]; ASB7 (BIND) [PMID 14988562]; ASGR1 (BIND) [PMID 14988562]; ASGR2 (BIND) [PMID 14988562]; ATF2 (BIND) [PMID 14988562]; ATF7IP (IntAct/BioGRID) [PMID 35140242]; ATG2B (BIND) [PMID 14988562]; ATG3 (BIND) [PMID 14988562]; ATG4C (BIND) [PMID 14988562]; ATXN1L (IntAct/BioGRID) [PMID 35140242]; BAG6 (BIND) [PMID 14988562]; BCL6 (BIND/IntAct/BioGRID) [PMID 14988562, 16147992].
HNF1A interacts with BCOR (IntAct/BioGRID) [PMID 35140242]; BCR (HPRD) [PMID 16442529]; BMP2K (BIND) [PMID 14988562]; BSDC1 (BIND) [PMID 14988562]; BTN2A1 (BIND) [PMID 14988562]; C1S (BIND) [PMID 14988562]; C1orf50 (BIND) [PMID 14988562]; C2 (BIND) [PMID 14988562]; C4BPA (BIND) [PMID 14988562]; C8B (BIND) [PMID 14988562]; CALM1 (BioGRID) [PMID 17353931]; CALM2 (IntAct/BioGRID) [PMID 17353931]; CALM3 (BioGRID) [PMID 17353931]; CBX3 (BioGRID) [PMID 18160415]; CCDC198 (BIND) [PMID 14988562]; CCNE1 (BIND) [PMID 14988562]; CD302 (BIND) [PMID 14988562]; CD55 (BIND) [PMID 14988562]; CDC45 (BIND) [PMID 14988562]; CDX2 (BioGRID/HPRD) [PMID 10677375]; CEBPA (HPRD) [PMID 8288579]; CENPO (BIND) [PMID 14988562]; CIC (IntAct/BioGRID) [PMID 35140242]; CISH (BIND) [PMID 14988562]; CLYBL (BIND) [PMID 14988562].
HNF1A interacts with CMC2 (BIND) [PMID 14988562]; CNTNAP2 (BIND) [PMID 14988562]; COL3A1 (BIND) [PMID 14988562]; COQ10B (BIND) [PMID 14988562]; COQ7 (BIND) [PMID 14988562]; CPB2 (BIND) [PMID 14988562]; CPQ (BIND) [PMID 14988562]; CPXCR1 (BIND) [PMID 14988562]; CREBBP (BioGRID/HPRD) [PMID 10777539, 15598887]; CREBL2 (BIND) [PMID 14988562]; CRH (BIND) [PMID 14988562]; CRP (BIND) [PMID 14988562]; CTDSPL2 (BIND) [PMID 14988562]; CTNNB1 (HPRD) [PMID 12107263]; CTSZ (BIND) [PMID 14988562]; CWC27 (BIND) [PMID 14988562]; CYB5A (BIND) [PMID 14988562]; CYB5B (BIND) [PMID 14988562]; CYP2E1 (BIND) [PMID 14988562]; CYP3A43 (BIND) [PMID 14988562]; DCAF13 (BIND) [PMID 14988562]; DOCK1 (BIND) [PMID 14988562]; DSC1 (BIND) [PMID 14988562]; DTL (BIND) [PMID 14988562]; DUSP6 (BIND) [PMID 14988562].
HNF1A interacts with DYRK1B (IntAct) [PMID 11980910, 14500717]; EIF3E (BIND) [PMID 14988562]; EIF4EBP2 (BIND) [PMID 14988562]; ELF3 (BIND) [PMID 14988562]; ENPEP (BIND) [PMID 14988562]; EP300 (IntAct/BioGRID/HPRD) [PMID 11978637, 15598887, 35140242]; F11 (BIND) [PMID 14988562]; FABP5 (IntAct) [PMID 17353931]; FAM107B (BIND) [PMID 14988562]; FAS (BIND) [PMID 14988562]; FBXO8 (BIND) [PMID 14988562]; FCAMR (BIND) [PMID 14988562]; FH (BIND) [PMID 14988562]; FKBP14 (BIND) [PMID 14988562]; FNTB (BIND) [PMID 14988562]; FOS (BioGRID/HPRD) [PMID 11134330]; FOXJ3 (BIND) [PMID 14988562]; G0S2 (BIND) [PMID 14988562]; GARS1 (BIND) [PMID 14988562]; GATA5 (HPRD) [PMID 12011060]; GBE1 (BIND) [PMID 14988562]; GCKR (BIND) [PMID 14988562]; GCNT3 (BIND) [PMID 14988562]; GDI2 (BIND) [PMID 14988562]; GJB1 (BIND) [PMID 14988562].
HNF1A interacts with GLA (BIND) [PMID 14988562]; GOLM2 (BIND) [PMID 14988562]; GOPC (BIND) [PMID 14988562]; GOT1 (BIND) [PMID 14988562]; GPATCH2 (BIND) [PMID 14988562]; GPR39 (BIND) [PMID 14988562]; GPX2 (BIND) [PMID 14988562]; GRHPR (BIND) [PMID 14988562]; GSTCD (BIND) [PMID 14988562]; GTF2B (BIND) [PMID 14988562]; GTF2E1 (BIND) [PMID 14988562]; GTPBP3 (BIND) [PMID 14988562]; H2AC21 (BioGRID) [PMID 18160415]; HABP2 (BIND) [PMID 14988562]; HACL1 (BIND) [PMID 14988562]; HAL (BIND) [PMID 14988562]; HAO1 (BIND) [PMID 14988562]; HAVCR1 (BIND) [PMID 14988562]; HEATR3 (BIND) [PMID 14988562]; HGD (BIND) [PMID 14988562]; HGFAC (BIND) [PMID 14988562]; HHLA2 (BIND) [PMID 14988562]; HMGB1 (BioGRID) [PMID 18160415]; HNF1B (IntAct/BioGRID/HPRD) [PMID 2044952, 10484768, 33961781, 35140242]; HNF4A (BIND/HPRD) [PMID 9792724, 14988562].
HNF1A interacts with HNMT (BIND) [PMID 14988562]; HPX (BIND) [PMID 14988562]; HSD11B1 (BIND) [PMID 14988562]; HSD17B2 (BIND) [PMID 14988562]; HSPA4 (IntAct/BioGRID) [PMID 35140242]; HSPA4L (IntAct/BioGRID) [PMID 35140242]; HSPH1 (IntAct/BioGRID) [PMID 35140242]; IFNA10 (BIND) [PMID 14988562]; IFNAR1 (BIND) [PMID 14988562]; IGF1R (BIND) [PMID 14988562]; IGFBP1 (BIND) [PMID 14988562]; IGFBP7 (BioGRID) [PMID 18160415]; IL36A (BIND) [PMID 14988562]; INSR (BIND) [PMID 14988562]; ITIH3 (BIND) [PMID 14988562]; ITIH4 (BIND) [PMID 14988562]; ITM2B (BIND) [PMID 14988562]; KAT2B (BioGRID/HPRD) [PMID 10777539]; KDM2B (IntAct/BioGRID) [PMID 35140242]; KDM6A (IntAct/BioGRID) [PMID 35140242]; KIF12 (BIND) [PMID 14988562]; KIF13A (BIND) [PMID 14988562]; KIF20A (BIND) [PMID 14988562]; KIR2DL3 (BIND) [PMID 14988562]; KIR2DS2 (BIND) [PMID 14988562].
HNF1A interacts with KIR3DL1 (BIND) [PMID 14988562]; KLF11 (BIND) [PMID 14988562]; KMT2C (IntAct/BioGRID) [PMID 35140242]; KMT2D (IntAct/BioGRID) [PMID 35140242]; KNG1 (BIND) [PMID 14988562]; KRT33A (BIND) [PMID 14988562]; KRTAP1-1 (BIND) [PMID 14988562]; LBP (BIND) [PMID 14988562]; LDHA (BioGRID) [PMID 18160415]; LIN9 (IntAct/BioGRID) [PMID 35140242]; LINS1 (BIND) [PMID 14988562]; LIPA (BIND) [PMID 14988562]; LRRC31 (BIND) [PMID 14988562]; LRRC49 (BIND) [PMID 14988562]; LSG1 (BIND) [PMID 14988562]; LY6E (BIND) [PMID 14988562]; MAGEA9 (BIND) [PMID 14988562]; MAGEA9B (BIND) [PMID 14988562]; MBNL2 (BIND) [PMID 14988562]; MCCC1 (BIND) [PMID 14988562]; MIA2 (BIND) [PMID 14988562]; MID1IP1 (BIND) [PMID 14988562]; MON1B (BIND) [PMID 14988562]; MRO (BIND) [PMID 14988562]; MRPL15 (BIND) [PMID 14988562].
HNF1A interacts with MRPS18B (BIND) [PMID 14988562]; MSH6 (BIND) [PMID 14988562]; MT1H (BIND) [PMID 14988562]; MT1X (BIND) [PMID 14988562]; MTF2 (BIND) [PMID 14988562]; MTHFD1 (BIND) [PMID 14988562]; MTTP (BIND) [PMID 14988562]; MYOG (BioGRID) [PMID 1329097]; NAPA (BIND) [PMID 14988562]; NAT10 (BIND) [PMID 14988562]; NBR1 (BIND) [PMID 14988562]; NCAPG (BIND) [PMID 14988562]; NCOA1 (BioGRID) [PMID 10777539]; NCOA3 (BioGRID) [PMID 10777539]; NFKBIB (BIND) [PMID 14988562]; NOD1 (BIND) [PMID 14988562]; NOP16 (BIND) [PMID 14988562]; NPC1L1 (BIND) [PMID 14988562]; NPFFR2 (BIND) [PMID 14988562]; NPY2R (BIND) [PMID 14988562]; NR0B2 (BIND) [PMID 14988562]; NR1D1 (BIND) [PMID 14988562]; NR2C2 (BIND) [PMID 14988562]; NR5A2 (BIND) [PMID 14988562]; NRDC (BIND) [PMID 14988562].
HNF1A interacts with NUF2 (BIND) [PMID 14988562]; PAFAH2 (BIND) [PMID 14988562]; PAX8 (BIND) [PMID 14988562]; PAXIP1 (IntAct/BioGRID) [PMID 35140242]; PCBD1 (IntAct/BioGRID/HPRD) [PMID 9092652, 17353931, 21047120, 21988832, 35140242]; PCBD2 (IntAct/BioGRID) [PMID 11980910, 17353931, 33961781, 35140242]; PCK1 (BIND) [PMID 14988562]; PCLAF (BIND) [PMID 14988562]; PCNP (BIND) [PMID 14988562]; PEBP1 (BioGRID) [PMID 18160415]; PEX13 (BIND) [PMID 14988562]; PHF2 (BIND) [PMID 14988562]; PIH1D1 (BIND) [PMID 14988562]; PLA1A (BIND) [PMID 14988562]; PLCB1 (BIND) [PMID 14988562]; PLG (BIND) [PMID 14988562]; PLGLB1 (BIND) [PMID 14988562]; PLGLB2 (BIND) [PMID 14988562]; PNO1 (BIND) [PMID 14988562]; POGZ (IntAct/BioGRID) [PMID 35140242]; POLR1A (BIND) [PMID 14988562]; POU2F1 (HPRD) [PMID 10779377]; PPCS (BIND) [PMID 14988562]; PROX1 (IntAct) [PMID 19264593]; PRR13 (BIND) [PMID 14988562].
HNF1A interacts with PSMA5 (BIND) [PMID 14988562]; RAB33B (BIND) [PMID 14988562]; RAC3 (HPRD) [PMID 10777539]; RACK1 (BIND) [PMID 14988562]; RANBP1 (BioGRID) [PMID 18160415]; RARB (BIND) [PMID 14988562]; RBP5 (BIND) [PMID 14988562]; RHPN2 (IntAct/BioGRID) [PMID 17353931]; RNF14 (IntAct/BioGRID) [PMID 23449499]; RNF186 (BIND) [PMID 14988562]; RNGTT (BIND) [PMID 14988562]; RO60 (BIND) [PMID 14988562]; RPSAP15 (BioGRID) [PMID 18160415]; RYR3 (IntAct/BioGRID) [PMID 20195357]; SAP130 (IntAct/BioGRID) [PMID 35140242]; SEL1L (BIND) [PMID 14988562]; SERPINA1 (BIND) [PMID 14988562]; SERPINA10 (BIND) [PMID 14988562]; SERPINA6 (BIND) [PMID 14988562]; SERPINC1 (BIND) [PMID 14988562]; SERPINE1 (BIND) [PMID 14988562]; SERPING1 (BIND) [PMID 14988562]; SGK2 (BIND) [PMID 14988562]; SIDT2 (BIND) [PMID 14988562]; SIRT1 (BioGRID) [PMID 21176092].
HNF1A interacts with SLC17A2 (BIND) [PMID 14988562]; SLC22A11 (BIND) [PMID 14988562]; SLC26A7 (BIND) [PMID 14988562]; SLC37A4 (BIND) [PMID 14988562]; SLPI (BIND) [PMID 14988562]; SMPDL3A (IntAct) [PMID 20195357]; SNRPA1 (IntAct/BioGRID) [PMID 17353931]; SNX14 (BioGRID) [PMID 18160415]; SNX17 (BIND) [PMID 14988562]; SPO11 (BIND) [PMID 14988562]; SRC (HPRD) [PMID 10777539]; SRI (BIND) [PMID 14988562]; SRSF7 (BioGRID) [PMID 18160415]; SSBP1 (IntAct/BioGRID) [PMID 35140242]; SSTR1 (BIND) [PMID 14988562]; SSTR4 (BIND) [PMID 14988562]; STAP2 (BIND) [PMID 14988562]; STAT3 (BioGRID/HPRD) [PMID 11134330]; STN1 (BIND) [PMID 14988562]; SUPV3L1 (BIND) [PMID 14988562]; SYN3 (BIND) [PMID 14988562]; TACR3 (BIND) [PMID 14988562]; TARS1 (BIND) [PMID 14988562]; TBC1D8B (BIND) [PMID 14988562]; TBCA (IntAct) [PMID 17353931].
HNF1A interacts with TBPL1 (BIND) [PMID 14988562]; TCEAL5 (IntAct) [PMID 20195357]; TCF7L2 (IntAct/BioGRID) [PMID 35140242]; TEF (BIND) [PMID 14988562]; TENM3 (BIND) [PMID 14988562]; TFRC (BIND) [PMID 14988562]; THAP10 (BIND) [PMID 14988562]; TLE1 (HPRD) [PMID 10209158]; TLE5 (BioGRID) [PMID 11266540]; TM4SF4 (BIND) [PMID 14988562]; TMED10 (BIND) [PMID 14988562]; TMEM140 (BIND) [PMID 14988562]; TMEM276 (BIND) [PMID 14988562]; TMEM33 (BIND) [PMID 14988562]; TMOD2 (BIND) [PMID 14988562]; TMT1A (BIND) [PMID 14988562]; TRAPPC10 (BIND) [PMID 14988562]; TRAPPC13 (BIND) [PMID 14988562]; TSC22D2 (BIND) [PMID 14988562]; TSPAN12 (BIND) [PMID 14988562]; TTC31 (BIND) [PMID 14988562]; TXNDC12 (BIND) [PMID 14988562]; UGT1A1 (BIND) [PMID 14988562]; UGT2A3 (BIND) [PMID 14988562]; UGT2B11 (BIND) [PMID 14988562].
HNF1A interacts with UGT2B15 (BIND) [PMID 14988562]; UQCRC2 (BIND) [PMID 14988562]; UROD (BIND) [PMID 14988562]; UTP18 (BIND) [PMID 14988562]; VCP (BioGRID) [PMID 18160415]; VIM (BioGRID) [PMID 18160415]; VTN (BIND) [PMID 14988562]; WBP4 (BIND) [PMID 14988562]; WDFY2 (BIND) [PMID 14988562]; WDR12 (BIND) [PMID 14988562]; WDR46 (BIND) [PMID 14988562]; WNT10A (BioGRID) [PMID 33961781]; XDH (BIND) [PMID 14988562]; XPC (BIND) [PMID 14988562]; YPEL3 (BIND) [PMID 14988562]; YWHAB (BioGRID) [PMID 18160415]; YWHAE (BioGRID) [PMID 18160415]; YWHAG (BioGRID) [PMID 18160415]; YWHAZ (BioGRID) [PMID 18160415]; ZBED3 (BIND) [PMID 14988562]; ZBED5 (BIND) [PMID 14988562]; ZBTB20 (BIND) [PMID 14988562]; ZFTRAF1 (BIND) [PMID 14988562]; ZMYM4 (IntAct/BioGRID) [PMID 35140242]; ZNF155 (BIND) [PMID 14988562].
HNF1A interacts with ZNF300 (BIND) [PMID 14988562]; ZNF331 (BIND) [PMID 14988562]; ZNF365 (BIND) [PMID 14988562]; ZNF44 (BIND) [PMID 14988562]; ZNF442 (BIND) [PMID 14988562]; ZNF443 (BIND) [PMID 14988562]; ZNF502 (BIND) [PMID 14988562]; ZRANB1 (BioGRID) [PMID 35944360]; ZZEF1 (BIND) [PMID 14988562].